# Endometrial Cancer

Organism: Homo sapiens
Source: PanelApp Australia gene panels (green: diagnostic grade; amber: borderline; red: low evidence)

This panel contains genes associated with endometrial cancer. Only ‘Green’ genes should be tested and analysed for clinical testing, as they have sufficient peer-reviewed published evidence of association with endometrial cancer and are clinically actionable for diagnostic and/or predictive genetic testing. Ensure testing includes copy number variant (CNV) analysis, as CNVs contribute to a clinically significant proportion of pathogenic variants associated with familial risk of cancer. This panel has been compared against the Genomics England PanelApp and aligned with any assessments by ClinGen. This panel has been developed under the guidance of experts in cancer genetics (Dr Helen Mar Fan and Dr Nicola Poplawski).

Genes on the panel (10):
- PMS2 (PMS1 homolog 2, mismatch repair system component): green, (both monoallelic and biallelic (but biallelic mutations cause a more severe disease form); Endometrial cancer, MONDO:0011962; Lynch syndrome 4, MONDO:0013699)
- TP53 (tumor protein p53): green, (monoallelic; Endometrial cancer, MONDO:0011962; Li-Fraumeni syndrome, MONDO:0018875)
- PTEN (phosphatase and tensin homolog): green, (monoallelic; Endometrial cancer, MONDO:0011962; PTEN hamartoma tumor syndrome, MONDO:0017623)
- EPCAM (epithelial cell adhesion molecule): green, (monoallelic; Endometrial cancer, MONDO:0011962; Lynch syndrome 8, MONDO:0013196)
- POLD1 (DNA polymerase delta 1, catalytic subunit): green, (monoallelic; Endometrial cancer, MONDO:0011962; POLD1-related polyposis and colorectal cancer syndrome, MONDO:0100351)
- MSH2 (mutS homolog 2): green, (both monoallelic and biallelic (but biallelic mutations cause a more severe disease form); Endometrial cancer, MONDO:0011962; Lynch syndrome 1, MONDO:0007356)
- BRCA1 (BRCA1 DNA repair associated): green, (monoallelic; Endometrial cancer, MONDO:0011962; BRCA1-related cancer predisposition, MONDO:0700268)
- MLH1 (mutL homolog 1): green, (both monoallelic and biallelic (but biallelic mutations cause a more severe disease form); Endometrial cancer, MONDO:0011962; Lynch syndrome 2, MONDO:0012249)
- MSH6 (mutS homolog 6): green, (both monoallelic and biallelic (but biallelic mutations cause a more severe disease form); Endometrial cancer, MONDO:0011962; Lynch syndrome 5, MONDO:0013710)
- POLE (DNA polymerase epsilon, catalytic subunit): green, (monoallelic; Endometrial cancer, MONDO:0011962; POLE-related polyposis and colorectal cancer syndrome, MONDO:0100287)

Parent terms: is a Cancer Predisposition
